Organism: Canis lupus familiaris
Source: miRDB v6.0
Method: targets predicted by MirTarget, scored from 50 to 100; a score above 80 is most likely real

Predicted targets, score 80 to 90 (98):
RTKN2, RANBP6, C10H12orf56, SUV39H2, G6PC1, CKS1B, MIB1, IL6ST, CXXC4, SYNCRIP, SRSF7, HOXA13, LMBRD2, BCL7A, SLC46A3, CUL4A, ANKS1B, MIPOL1, CLCN3, RIMOC1, GLCE, PTPRB, ZYG11B, ZC3H13, DCP1B,
TMEM65, GOLGA3, RBM39, CNBP, COL21A1, HNRNPR, UNC13C, TAOK3, TACC1, PPP1R1C, BNIP2, ANKHD1, LRRC8B, GPR158, SHTN1, CCSER2, PPTC7, REPS2, ARHGAP5, BCKDHB, SLC12A2, PPP1R3C, ELP1, FGF12, UBP1,
SCAI, MORF4L2, OPN3, SPATA13, API5, CGGBP1, JUND, STXBP6, TRPC5OS, HMMR, MSANTD2, ROBO2, GNG2, PDS5B, LRFN5, ZNF599, FOXO3, NHLH2, KCNH7, FAM114A1, GPR22, ELMOD1, SLC22A17, RWDD4, DPM1,
RBM26, G3BP1, CUL3, PITX2, HDX, TGIF1, ETV1, RBM4B, SLC38A9, CLTA, PHF8, FSD1L, SNX16, INSYN2A, PPWD1, GABRA5, SIX4, SC5D, DENND6A, PPP2R2B, UTP6, RFK, MIER2

Predicted targets, score 90 to 100 (54):
AK5, APLN, ARHGAP19, ARID4B, BCORL1, BRWD3, CCDC170, CNOT6, DCBLD2, DLA-DQA1, ELF1, HEATR5B, HMGCS1, IGF1R, JAKMIP2, KCNJ16, KRT40, LMOD2, LOC102152602, LOC106559287, LOC487174, LRP2BP, MACC1, NADK, NEXMIF,
NOVA1, P4HA1, PI15, PIK3R4, PPHLN1, PRTG, RB1CC1, RFX7, RPA1, SHOC2, SIRT1, SLC1A2, SLC26A3, SMARCA5, SOCS6, STAM, STT3B, SYT16, TAPT1, TIMD4, TMEM135, TMEM263, UFM1, VCPIP1, WIPF1,
XK, ZBTB41, ZNF770, ZRANB3

Transcript models since retired from RefSeq, score 80 or more (222):
XM_005632025, XM_005617113, XM_014106348, XM_014111637, XM_005621966, XM_014106368, XM_014112796, XM_005641507, XM_545808, XM_014110761, XM_005621969, XM_014117552, XM_005617372, XM_014120860, XM_014114854, XM_014120326, XM_014117209, XM_014122454, XM_538505, XM_005641204, XM_005619425, XM_859220, XM_014120324, XM_005635613, XM_536035,
XM_014111857, XM_005618655, XM_005623282, XM_014112158, XM_014110050, XM_014108962, XM_014112657, XM_005618225, XM_014107538, XM_851678, XM_014120321, XM_544689, XM_005623340, XM_014118067, XM_005626285, XM_014115536, XM_005638541, XM_014122467, XM_005630993, XM_534592, XM_014109308, XM_014113165, XM_014115834, XM_005632022, XM_005628575,
XM_014107540, XM_014106857, XM_547300, XM_014117117, XM_005623475, XM_005627085, XM_014117206, XM_014117898, XM_005636974, XM_014107413, XM_845309, XM_014114998, XM_014108402, XM_014116577, XM_005628957, XM_014109736, XM_005637973, XM_014109735, XM_005636971, XM_014113453, XM_535021, XM_014117205, XM_005634538, XM_014107578, XM_538149,
XM_014118796, XM_005638181, XM_005635784, XM_014110072, XM_014120383, XM_014110762, XM_014122410, XM_005630992, XM_014114857, XM_005621970, XM_014120220, XM_014106369, XM_005624295, XM_014117207, XM_014106750, XM_014108895, XM_535319, XM_005621972, XM_005617096, XM_005641879, XM_014108304, XM_005634537, XM_005620305, XM_014110764, XM_005641883,
XM_005628322, XM_005616406, XM_014113333, XM_005638057, XM_014118595, XM_014112932, XM_848173, XM_014111856, XM_003432258, XM_014113358, XM_005627910, XM_014112656, XM_545071, XM_014111638, XM_005617116, XM_014111639, XM_005635783, XM_014116099, XM_014109733, XM_014112795, XM_005615517, XM_005631866, XM_014108731, XM_005627911, XM_540396,
XM_005638758, XM_005623314, XM_005624340, XM_544702, XM_014106376, XM_005627912, XM_005621968, XM_014115955, XM_014113709, XM_014106367, XM_014110681, XM_014112791, XM_014106743, XM_014109626, XM_014117208, XM_014112655, XM_005617097, XM_014122433, XM_846157, XM_005620893, XM_014106384, XM_014118794, XM_014108897, XM_014109582, XM_005636968,
XM_014111888, XM_014113037, XM_005628956, XM_014112934, XM_005623339, XM_537589, XM_005641206, XM_005622295, XM_014118795, XM_014120323, XM_005635615, XM_005641880, XM_005641881, XM_531808, XM_005617358, XM_003639154, XM_014107537, XM_014118068, XM_014121992, XM_014109734, XM_014117204, XM_014107539, XM_005617371, XM_005635616, XM_014106375,
XM_014109627, XM_014112933, XM_005619424, XM_014112294, XM_005637867, XM_005624294, XM_014116874, XM_014117068, XM_005617247, XM_014118069, XM_014108305, XM_005628959, XM_014112798, XM_003640247, XM_005635617, XM_005641793, XM_014111710, XM_014120327, XM_014114855, XM_005641207, XM_005618554, XM_014109324, XM_005621538, XM_014106823, XM_014120800,
XM_014113332, XM_014111703, XM_014122443, XM_005617095, XM_014120325, XM_005635352, XM_005628988, XM_014111544, XM_014113452, XM_014109628, XM_014119283, XM_014120322, XM_005641794, XM_005638180, XM_005618657, XM_014114856, XM_005624341, XM_003433639, XM_005628960, XM_005621971, XM_846698, XM_005632023

microRNA: cfa-miR-494
